Transcription factor: OSR1 (odd-skipped related transcription factor 1)
Species: Homo sapiens
Database: ChEA3 tissue library, liver
Content: genes co-expressed with the factor in samples of this tissue

Co-expressed genes (300):
MARVELD1, FBLN2, NSG1, WFDC6, EMILIN2, ANXA8L1, KCTD8, PLAAT5, CCDC80, DSC3, RPL29P19, SGCG, CERCAM, WNT5A, CMKLR2, FZD1, ANXA8, TATDN2P3, SLITRK6, KRT223P, SNAI2, HEG1, CDON, STXBP6, CCDC89,
PDPN, ASAP3, NTF4, OR2T10, OR7C1, BEAN1, TMTC2, IRX2, OVCH2, SLC27A6, TGM1, COL5A1, JPH2, RP11-339B21.8, TBX18, BNIPL, L1TD1, GPR143, CPXM2, IRX2-DT, CFAP184, BNC2, KRT5, TENT5B, FBN1,
CD248, PRR15, THBS3, VPS35L, CDSN, KRT6A, VAMP3, BMP1, KRT17P1, A2ML1, VLDLR, SLC1A6, RECK, NDN, SEMA5A, VGLL4, CASQ1, CCN1, AC087650.1, B3GNT9, EFS, MFAP5, DSG3, ADAMTS9, HS3ST2,
PTGES, OR2T5, ATP2B4, WT1, TMEM43, PLK2, LRRC75A, PTGIS, SLC2A1, GRHL2, SMCO3, ZNF827, UBL3, ADAMTS6, ACTG1, GABRP, PORCN, GLI3, COL1A2, RP11-438L7.3, TAFA3, PKP1, XAGE2, SPEG, TNS4,
BOC, VGLL3, PLA2G4A, WNT4, KCTD1, PTK7, CORO6, DOK5, GPNMB, LAYN, CACNA2D3, RP5-944M2.4, SRGAP2, POU3F1, RSPO1, IRX1, ZDHHC3, IGSF10, ROR1, CNPY4, CADM3, CAND2, NME2P1, SSTR4, CMTM3,
OR10A3, ADAMTS2, SAMTOR, DEFB4A, MOXD1, SRPX, FUT8, CYP26B1, SCEL, GPX7, TH, COL17A1, C8orf58, CHST2, AHNAK2, AC004870.5, TCEAL3, MXRA8, TBC1D1, GOLGA6L2, KCTD16, CRISPLD2, TCEAL4, RP11-807H22.6, PRELID2P1,
ITGB6, ZDHHC7, MFAP2, VTCN1, MAP1B, NYNRIN, SMTNL2, ZFPM2, TIMP3, CADPS2, LAMA3, ANKFN1, ERVV-1, TNNT3, TEAD3, SEMA3C, KRT14, GRAMD2A, RP5-1155K23.4, LRRTM3, TPBG, KRT24, XG, ANXA1, ZBTB47,
CLEC1A, KRT17P2, GLB1L, CCNI, TNFRSF1A, ALCAM, PROM2, PAPLN, ZNF395, IL38, DIP2C, GALNT7, CABCOCO1, BNC1, SULF2, WNT2, CTSB, CTB-60B18.22, IVL, COL3A1, KCNMB4, SPINT3, GXYLT2, LYPD3, SLC39A2,
ZNF436, CFAP300, PSG5, C5orf46, ALOX15, OR7E91P, NOG, RGCC, MPZL1, P2RX2, WWC3, KANK4, GJA5, FAM181B, RAC1, EFNB3, PDE1A, CAPS, ST6GALNAC3, BOLA3P2, KCTD4, WARS1, KCNK12, PRKD1, LCMT1,
GCNT1, ITGB5, IL1R1, CPXM1, AP2M1, GPX8, MRAS, OR2T35, METTL21C, EPGN, RPL21P133, DTNB, DCLK1, HSPB7, ZBED2, NAP1L4, CTD-2015H6.2, NREP, GJB3, CLEC7A, UCN2, IFI16, NDUFB4P11, GLT8D1, TRIP10,
UBASH3B, ADAMTS7P3, UAP1L1, TNXB, RUNX1T1, RAB7B, KCNS1, ARMCX2, CGB7, ATP10D, CAPG, CHIAP2, CARS2, APOOP4, VEZF1, DOCK11, MKNK2, HCFC1R1, LMO4, ADGRF4, TGM4, MAP3K12, RP11-552J9.1, C7, RNF145,
CITED2, GPR78, CLXN, SLC35B4, TRIM63, CRTAP, EFEMP2, KCNIP3, FANK1, TBC1D20, PHETA2, NECTIN4, FILIP1L, ITGA8, MORF4L1, ST3GAL5, STYK1, ADAM33, CHST14, KRTAP2-3, ROR2, SNX17, HSPB8, FGF11, NIPAL3
